Organism: Caenorhabditis elegans
Source: WormBase phenotype annotations

Genes whose perturbation gives this phenotype (1):
- npp-5 (Nuclear pore complex protein 5): (allele) WBPaper00040620

Further genes annotated to more specific terms (45):
atad-3, baf-1, bec-1, cdc-5L, cdk-1, cin-4, cTel54X.2, cyb-3, dut-1, F33D11.10, fbxa-6, ima-2, imb-1, let-92, lig-1, lmn-1, lpin-1, mcm-5, mcm-6, mcm-7, mel-28, mfap-1, mix-1, npp-12, npp-13,
npp-19, npp-3, npp-8, npp-9, npr-30, paa-1, pcn-1, plk-1, pold-1, ran-1, ran-2, ran-3, rfc-1, rnr-1, rnr-2, rpa-1, sds-22, syx-4, top-2, vrk-1

Phenotype: nuclear envelope organization variant
The appearance and association of components along the double lipid bilayer enclosing the nucleus differs from controls. The NE separates nuclear contents from the rest of the cytoplasm and includes the intermembrane space, perinuclear space.
Identifier: WBPhenotype:0002037
Parent terms: is a nuclear appearance variant
Child terms with annotated genes: nuclear envelope assembly variant early emb (36); nuclear envelope breakdown variant (12); nuclear pore variant (4); nuclear membrane morphology variant (2)
